Gene list: PTOV1-AS2
Species: Homo sapiens
Database: Enrichr library lncHUB lncRNA Co-Expression
Set type: genes whose expression correlates most with the named gene across public RNA-seq samples
Resource: https://amp.pharm.mssm.edu/lnchub/

Genes (100):
AAAS, AKAP8L, AKT1S1, ARL6IP4, ATG4B, B3GAT3, BRICD5, CCDC106, CCDC12, CCDC124, CLASRP, COPE, DALRD3, DMAP1, DXO, E4F1, EDF1, ELOB, ELOF1, EMC9, EME2, FIZ1, FKBP8, FLYWCH2, FUZ,
GPR137, GPS1, HSPBP1, INAFM1, INO80B-WBP1, INTS11, LENG1, LIN37, MAP2K2, MED25, MRPL55, MRPS26, MYG1, NAA38, NDUFA11, NDUFA13, NDUFA3, NDUFAF3, NDUFS8, NEIL1, NOSIP, NPRL2, NPRL3, NUBP2, P2RY11,
PHKG2, PHPT1, PIH1D1, PNKP, POLR2I, PPP2R1A, PRMT1, PRPF31, PTOV1, QTRT1, RBM10, RFXANK, RHBDD3, RNF25, RPL18, RUVBL2, SCAF1, SCAND1, SNRNP35, SNRNP70, SNRPA, SPSB3, SRRM5, SUGP1, TAF6L,
TBC1D17, TFPT, TMEM175, TMEM222, TRAPPC5, TRPT1, UBE2M, WASHC1, WBP1, WDR83, WDR83OS, YJU2B, ZBTB48, ZFTRAF1, ZNF205, ZNF414, ZNF428, ZNF444, ZNF446, ZNF579, ZNF580, ZNF653, ZNF784, ZNF837, ZNHIT2
